Gene set: TCA Cycle WP19
Species: Danio rerio
Database: FishEnrichr library WikiPathways 2018
Set type: genes taking part in a curated pathway

Genes (29):
- pcxb (pyruvate carboxylase b)
- mdh1ab (malate dehydrogenase 1Ab, NAD (soluble))
- mdh1b (malate dehydrogenase 1B, NAD (soluble))
- pdhb (pyruvate dehydrogenase E1 subunit beta)
- pdk1 (pyruvate dehydrogenase kinase, isozyme 1)
- sdhdb (succinate dehydrogenase complex, subunit D, integral membrane protein b)
- fh (fumarate hydratase)
- dldh (dihydrolipoamide dehydrogenase)
- ogdha (oxoglutarate dehydrogenase a)
- aco2 (aconitase 2, mitochondrial)
- cs (citrate synthase)
- mdh1aa (malate dehydrogenase 1Aa, NAD (soluble))
- suclg1 (succinate-CoA ligase GDP/ADP-forming subunit alph)
- sdhda (succinate dehydrogenase complex, subunit D, integral membrane protein a)
- sucla2 (succinate-CoA ligase ADP-forming subunit beta)
- pdk3b (pyruvate dehydrogenase kinase, isozyme 3b)
- pdhx (pyruvate dehydrogenase complex component X)
- sdhb (succinate dehydrogenase complex, subunit B, iron sulfur (Ip))
- pdha1a (pyruvate dehydrogenase E1 subunit alpha 1a)
- idh3a (isocitrate dehydrogenase (NAD(+)) 3 catalytic subunit alpha)
- pdp2 (putative pyruvate dehydrogenase phosphatase isoenzyme 2)
- sdha (succinate dehydrogenase complex, subunit A, flavoprotein (Fp))
- pdha1b (pyruvate dehydrogenase E1 subunit alpha 1b)
- mdh2 (malate dehydrogenase 2, NAD (mitochondrial))
- suclg2 (succinate-CoA ligase GDP-forming subunit beta)
- idh3b (isocitrate dehydrogenase (NAD(+)) 3 non-catalytic subunit beta)
- dlst (dihydrolipoamide S-succinyltransferase)
- pdk2b (pyruvate dehydrogenase kinase 2b)
- dlat (dihydrolipoamide S-acetyltransferase (E2 component of pyruvate dehydrogenase complex))
